microRNA: rno-miR-484
Species: Rattus norvegicus
Database: miRDB v6.0
Method: targets predicted by MirTarget, scored from 50 to 100; a score above 80 is most likely real

Predicted targets, score 80 to 90 (26):
Sorbs2, Dgkg, Jpt1, Disp2, Ovca2, Heyl, Adcyap1r1, Cdc5l, Mcfd2, Rnf14, Prima1, Mycbp2, Gnpda1, Snx17, Mgat5, Anapc15, Slc5a9, Slc20a2, Lrrc20, Gabpa, Bin3, Prkab2, Mtf2, Lrrc63, Tnr,
Rpa2

Predicted targets, score 90 to 100 (3):
- Hivep2 (HIVEP zinc finger 2)
- Ifit3 (interferon-induced protein with tetratricopeptide repeats 3)
- Raf1 (Raf-1 proto-oncogene, serine/threonine kinase)

Transcript models since retired from RefSeq, score 80 or more (1):
- NM_001108213
